PMC9169495-cd-21-0813 Supplementary Methods And Figures suppst1-st10.docx-7-SRC SRC
Homo sapiens, Enrichr library Rummagene kinases

Study: PMC9169495
Set type: gene sets mined from supplementary tables of open-access papers
Resource: https://rummagene.com/

Genes (19):
- CCN6 (cellular communication network factor 6)
- STAG2 (STAG2 cohesin complex component)
- STAT4 (signal transducer and activator of transcription 4)
- STK11 (serine/threonine kinase 11)
- SUFU (SUFU negative regulator of hedgehog signaling)
- TET2 (tet methylcytosine dioxygenase 2)
- TGFBR2 (transforming growth factor beta receptor 2)
- TNFAIP3 (TNF alpha induced protein 3)
- TNFRSF14 (TNF receptor superfamily member 14)
- TOP1 (DNA topoisomerase I)
- TP53 (tumor protein p53)
- TSC1 (TSC complex subunit 1)
- TSC2 (TSC complex subunit 2)
- TSHR (thyroid stimulating hormone receptor)
- VHL (von Hippel-Lindau tumor suppressor)
- WT1 (WT1 transcription factor)
- XPO1 (exportin 1)
- ZNF217 (zinc finger protein 217)
- ZNF703 (zinc finger protein 703)
